Organism: Homo sapiens
Source: Human Phenotype Ontology gene annotations

Genes with this phenotype in their diseases (1):
- CACHD1 (cache domain containing 1): Davis-Wells syndrome (OMIM:621566, 1/2)

Phenotype: Underdeveloped crus of the helix
Developmental hypoplasia of the crus of the helix. That is, flatter and/or shorter crus helix than average.
Identifier: HP:0009898
Synonyms: Hypoplasia of the crus of the ear; Underdeveloped crus of the ear
Parent terms: is a Abnormality of the crus of the helix
